West Nile virus SA93/01 membrane protein
Homo sapiens, Enrichr library Virus-Host PPI P-HIPSTer 2020

Set type: human proteins that interact, or are predicted to interact, with a virus or viral protein
Resource: http://phipster.org/

Genes (16):
APP, EP300, GRB2, RAD23B, SFN, SRC, STAT1, STAT3, UBC, UBD, YWHAB, YWHAE, YWHAG, YWHAH, YWHAQ, YWHAZ
